TIGD5 (tigger transposable element derived 5)
Homo sapiens, ChEA3 tissue library, breast

Content: genes co-expressed with the factor in samples of this tissue

Co-expressed genes (300):
C8orf82, SLC52A2, PYCR3, ZNF696, COMMD5, TYSND1, JMJD4, CTU1, TRMT61A, CYC1, BOP1, TBL3, PUF60, SURF6, HSF1, SLC33A2, C1orf35, ZNF787, PEX10, MBD3, TMEM250, TMEM121, SCRIB, PPP1R14B, ZFP41,
DVL1, THOP1, BRAT1, ZNF579, GFER, SHARPIN, RECQL4, ATAD3A, GPAA1, RITA1, ANKRD9, ZFTRAF1, MCAT, B3GALT6, IRF2BP1, DDX54, RPUSD1, STK11, ZNF282, CENPB, DOHH, RPUSD2, UQCC3, LRRC24, ECI1,
POLD1, TEDC1, PPP2R1A, RCE1, TAF6L, NELFB, FBXL19, PPP1R16A, YDJC, ZNF48, SAMD1, ZNHIT2, TSSC4, ZNF837, SLC39A4, MPI, ZNF777, MACROD1, ATRIP, PACSIN3, NUP62, RCCD1, CPTP, YIPF2, RUVBL2,
PELP1, PKMYT1, TIMM29, RPP25, ARMC6, ZFPM1, APC2, PWWP2B, CDCA4, GRWD1, VPS51, REXO4, THEM6, SOX12, HGH1, TMEM161A, SLC25A11, DDX49, SLX9, HSPBP1, WDR18, SSNA1, MRPS12, PGP, MEX3D,
LONP1, NUDT22, RABL6, GNB1L, PRR7, ZC3H3, CTU2, MXD3, SAPCD2, LRFN4, SLC25A10, NR2F6, EPN1, TSR3, LEMD2, EEF1D, SPINDOC, MRM1, DGAT1, MECR, CHLSN, MAD1L1, UFSP1, TUFM, NTHL1,
RRP1, ZMYND19, SPOUT1, AP5B1, COMTD1, TMEM223, THAP3, ADCK5, DHX30, ZNF653, PPAN, TCF3, ABHD16B, TBC1D10B, MCRIP2, TRIM11, ZNF646, GTPBP3, RPS6KA4, FZR1, PIAS4, MIER2, ZNF324B, CHAF1A, GADD45GIP1,
METRN, FUZ, ECE2, CBARP, HPS6, SNAP47, B4GALT2, SLC25A1, FDX2, RCC1L, FADD, H2AC19, ALKBH7, PAQR4, ASB6, FARSA, KIAA2013, FASTKD4, SLC4A2, LENG1, WDR24, ADISSP, INTS5, SCAF1, PPFIA3,
GFUS, MIEF2, UBAC1, GLI4, OGFR, ZNF628, FBXW5, ISG15, DHX37, ENDOG, ATG4D, AGAP3, MED22, INPP5E, ACTL10, CHST14, MCM5, KNOP1, SPATA2L, DUS1L, AMDHD2, MRPS11, MRPL14, HDHD5, MAP3K11,
PPP1R37, CCDC137, TXNL4A, CDT1, ANTKMT, ZNF205, SNX8, OPLAH, URM1, SLC19A1, NTMT1, XRCC3, CTBP1, CCDC85B, LRRC8E, BCKDK, AURKAIP1, GMPPB, OXLD1, RBM15B, DNPH1, NOC2L, CPSF1, IMPDH1, RNF187,
ZNF324, FBXL6, ABHD17A, NOC4L, APEX2, ZNRD2, JRK, CATSPERQ, MSMP, TUSC1, TOMM40, TIMM13, NUBP2, CSNK1G2, POLR1G, ZNF668, MAPK12, PUSL1, TRMT2A, PCYT2, HES4, GIPC1, MRM3, ARHGAP39, BANP,
RTL10, COX5B, NICOL1, LRRC45, CBX6, ALKBH4, TBL2, MRGBP, PRAC1, HACL2, IFRD2, TTLL12, TUBGCP2, MARCHF9, TMEM129, DIPK1B, MRPS26, EMG1, PAK4, TOP1MT, MAZ, PDF, ZNF629, H2BC27P, CATSPERH,
POLRMT, ZNF768, LRP3, FAM174C, ISOC2, MVK, MRPL4, SLC2A4RG, MAP1S, NAXE, ZBTB7A, PKP3, NPRL3, URAHP, TRIP6, B3GNT4, TRAPPC5, CORT, PLEC, PFKL, MMAB, POLR3H, NR1H2, AP2S1, MVB12A
